CD8 receptor binding
Mus musculus, miEAA, miRPathDB GO Molecular function mature

microRNAs (14):
- mmu-miR-181c-5p
- mmu-miR-181d-5p
- mmu-miR-1968-5p
- mmu-miR-291a-5p
- mmu-miR-291b-5p
- mmu-miR-3058-5p
- mmu-miR-3074-1-3p
- mmu-miR-328-3p
- mmu-miR-331-3p
- mmu-miR-335-5p
- mmu-miR-409-3p
- mmu-miR-486a-5p
- mmu-miR-486b-5p
- mmu-miR-673-3p
